Organism: Homo sapiens
Source: DSigDB
Evidence: kinase inhibitor profiling, Roche panel

Targets (9):
- BLK (BLK proto-oncogene, Src family tyrosine kinase): Ki 0.794328 nM
- BTK (Bruton tyrosine kinase): Ki 10.0 nM
- EPHA2 (EPH receptor A2): Ki 3.16228 nM
- FLT1 (fms related receptor tyrosine kinase 1): Ki 5.01187 nM
- FRK (fyn related Src family tyrosine kinase): Ki 3.16228 nM
- FYN (FYN proto-oncogene, Src family tyrosine kinase): Ki 0.398107 nM
- KDR (kinase insert domain receptor): Ki 12.5893 nM
- RET (ret proto-oncogene): Ki 3.16228 nM
- SRC (SRC proto-oncogene, non-receptor tyrosine kinase): Ki 0.794328 nM

Compound: Kinome_2052
